# monolayer-surrounded lipid storage body

Organism: Arabidopsis thaliana
Source: Gene Ontology annotations
Aspect: cellular component
Evidence codes: IBA biological aspect of ancestor; IDA direct assay; IEA electronic annotation

A subcellular organelle of plant cells surrounded by 'half-unit' or a monolayer membrane instead of the more usual bilayer. The storage body has a droplet of triglyceride surrounded by a monolayer of phospholipids, interacting with the triglycerides and the hydrophilic head groups facing the cytosol, and containing major protein components called oleosins.

Genes annotated directly (7):
- ATS1: located in, IDA PMID:11197322
- RD20 (Caleosin-related family protein): located in, IDA PMID:24214535
- DOX1 (Peroxidase superfamily protein): located in, IDA PMID:24214535
- AT3G01570 (Oleosin family protein): is active in, IBA | located in, IEA
- OLEO4 (oleosin 4): is active in, IBA | located in, IEA
- SDP1 (Patatin-like phospholipase family protein): located in, IDA PMID:16473965
- OLEO2 (oleosin 2): is active in, IBA | located in, IDA PMID:8539295; IEA

Genes annotated directly: located in, IEA (15):
- AT1G48990 (Oleosin family protein)
- AT2G25890 (Oleosin family protein)
- AT3G18570 (Oleosin family protein)
- AT5G07571 (Oleosin family protein)
- AT5G07600 (Oleosin family protein)
- AT5G56100 (glycine-rich protein / oleosin)
- AT5G61610 (Oleosin family protein)
- GRP14 (glycine-rich protein 14)
- GRP16 (glycine-rich protein 16)
- GRP17 (glycine rich protein 17)
- GRP18 (glycine-rich protein 18)
- GRP19 (glycine-rich protein 19)
- GRP20 (glycine-rich protein 20)
- OLEO1 (oleosin 1)
- OLEO3 (oleosin3)

Identifier: GO:0012511
Synonyms: oil body; oilbody; oleosome; spherosome
Parent terms: is a lipid droplet
